chronic
Homo sapiens, Harmonizome dataset GWASdb SNP-Phenotype Associations

Slow, creeping onset, slow progress and long continuance of disease manifestations. (Human Phenotype Ontology, HP_0011010)

Link: http://jjwanglab.org/gwasdb/gwasdb2/gwasdb2/go_trait/HP:0011010
Set type: phenotype
Association: gene-phenotype associations by manual GWAS curation
Measurement: genetic association by data aggregation from genome-wide association and other genetic association studies

Genes (33):
- GRIK2 (glutamate ionotropic receptor kainate type subunit 2)
- PPFIBP1 (PPFIB scaffold protein 1)
- LILRB4 (leukocyte immunoglobulin like receptor B4)
- NLRP13 (NLR family pyrin domain containing 13)
- GRIN2B (glutamate ionotropic receptor NMDA type subunit 2B)
- LINC00309 (long independently transcribed non-coding RNA 309)
- HS6ST3 (heparan sulfate 6-O-sulfotransferase 3)
- CFL1P1 (cofilin 1 pseudogene 1)
- KCNJ6 (potassium inwardly rectifying channel subfamily J member 6)
- TECTB (tectorin beta)
- KRT33A (keratin 33A)
- OTOG (otogelin)
- CLYBL (citramalyl-CoA lyase)
- LINC02389 (long independently transcribed non-coding RNA 2389)
- RASGRF2 (Ras protein specific guanine nucleotide releasing factor 2)
- DTX4 (deltex E3 ubiquitin ligase 4)
- MIR205HG (MIR205 host gene)
- MSH3 (mutS homolog 3)
- AFAP1 (actin filament associated protein 1)
- FBXO42 (F-box protein 42)
- FRA10AC1 (FRA10A associated CGG repeat 1)
- MTAP (methylthioadenosine phosphorylase)
- NPAS2 (neuronal PAS domain protein 2)
- PIP5K1B (phosphatidylinositol-4-phosphate 5-kinase type 1 beta)
- NLRP11 (NLR family pyrin domain containing 11)
- SIX6 (SIX homeobox 6)
- KLHL32 (kelch like family member 32)
- SEM1 (SEM1 26S proteasome subunit)
- RNLS (renalase, FAD dependent amine oxidase)
- MAGI3 (membrane associated guanylate kinase, WW and PDZ domain containing 3)
- SCN8A (sodium voltage-gated channel alpha subunit 8)
- TCERG1 (transcription elongation regulator 1)
- ARHGAP20 (Rho GTPase activating protein 20)
